Gene set: PMC3470785-NIHMS377161-supplement-3.pdf-408-FASTK FASTK
Species: Homo sapiens
Database: Enrichr library Rummagene kinases
Study: PMC3470785
Set type: gene sets mined from supplementary tables of open-access papers
Resource: https://rummagene.com/

Genes (56):
- CRNN (cornulin)
- SHC4 (SHC adaptor protein 4)
- H4C4 (H4 clustered histone 4)
- FOXD4L4 (forkhead box D4 like 4)
- ITGA5 (integrin subunit alpha 5)
- PLD2 (phospholipase D2)
- HIVEP3 (HIVEP zinc finger 3)
- H4C2 (H4 clustered histone 2)
- ACVR1 (activin A receptor type 1)
- TMEM119 (transmembrane protein 119)
- SP4 (Sp4 transcription factor)
- CRABP1 (cellular retinoic acid binding protein 1)
- FOXD4L1 (forkhead box D4 like 1)
- PTEN (phosphatase and tensin homolog)
- FOXD4L3 (forkhead box D4 like 3)
- FOXD4L6 (forkhead box D4 like 6)
- FOXD4L5 (forkhead box D4 like 5)
- OR1A1 (olfactory receptor family 1 subfamily A member 1)
- H4C13 (H4 clustered histone 13)
- TESMIN (testis expressed metallothionein like protein)
- H4C16 (H4 histone 16)
- LYSMD2 (LysM domain containing 2)
- CD2 (CD2 molecule)
- VASP (vasodilator stimulated phosphoprotein)
- LRP2 (LDL receptor related protein 2)
- H4C5 (H4 clustered histone 5)
- TRIM2 (tripartite motif containing 2)
- OR1A2 (olfactory receptor family 1 subfamily A member 2)
- GLT1D1 (glycosyltransferase 1 domain containing 1)
- FOXD4 (forkhead box D4)
- TLX1 (T cell leukemia homeobox 1)
- H4C11 (H4 clustered histone 11)
- H4C14 (H4 clustered histone 14)
- H4C6 (H4 clustered histone 6)
- TBX1 (T-box transcription factor 1)
- CHMP5 (charged multivesicular body protein 5)
- H4C12 (H4 clustered histone 12)
- H4C3 (H4 clustered histone 3)
- NRXN2 (neurexin 2)
- CYP4X1 (cytochrome P450 family 4 subfamily X member 1)
- H4C1 (H4 clustered histone 1)
- SAP30 (Sin3A associated protein 30)
- DENND4A (DENN domain containing 4A)
- DRP2 (dystrophin related protein 2)
- AKAP9 (A-kinase anchoring protein 9)
- H4C8 (H4 clustered histone 8)
- SLC25A34 (solute carrier family 25 member 34)
- INPP1 (inositol polyphosphate-1-phosphatase)
- H4C15 (H4 clustered histone 15)
- MGMT (O-6-methylguanine-DNA methyltransferase)
- ADAMTSL1 (ADAMTS like 1)
- TRAPPC3 (trafficking protein particle complex subunit 3)
- H4C9 (H4 clustered histone 9)
- UBE2G2 (ubiquitin conjugating enzyme E2 G2)
- TAF1B (TATA-box binding protein associated factor, RNA polymerase I subunit B)
- AR (androgen receptor)
